cell morphogenesis involved in differentiation (GO:0000904)
Drosophila melanogaster, FlyEnrichr library GO Biological Process 2018

Set type: genes annotated to a Gene Ontology biological process

Genes (21):
Abl, aPKC, CG41099, colt, crb, cyr, ds, ena, Fas2, ft, grh, if, Ilk, LanA, LanB1, LanB2, mew, mys, parvin, sgg, Tig
